protein-membrane adaptor activity
Pseudomonas aeruginosa PAO1, Gene Ontology annotations

The binding activity of a molecule that brings together a protein or a protein complex with a membrane, either via membrane lipid binding or by interacting with a membrane protein, to establish or maintain the localization of the protein, protein complex or organelle.

Identifier: GO:0043495
Synonyms: protein membrane adaptor; protein membrane adaptor activity
Parent terms: is a protein-macromolecule adaptor activity
Aspect: molecular function
Evidence codes: IBA biological aspect of ancestor

Genes annotated directly (1):
- ftsA (cell division protein FtsA): enables, IBA
